GO term: insulin-like growth factor II binding
Species: Homo sapiens
Database: Gene Ontology annotations
Description: Binding to insulin-like growth factor II.
Identifier: GO:0031995
Synonyms: IGF-II binding
Parent terms: is a insulin-like growth factor binding
Aspect: molecular function
Evidence codes: IBA biological aspect of ancestor; IDA direct assay; IEA electronic annotation; IMP mutant phenotype; IPI physical interaction; ISS sequence or structural similarity

Genes annotated directly (8):
- IGF2R (insulin like growth factor 2 receptor): enables, IEA
- IGFBP4 (insulin like growth factor binding protein 4): enables, IBA
- IGFBP6 (insulin like growth factor binding protein 6): enables, IMP PMID:15308688; IBA; IEA
- IGFBP1 (insulin like growth factor binding protein 1): enables, IDA PMID:21550830; IBA
- IGFBP2 (insulin like growth factor binding protein 2): enables, ISS; IBA; IEA
- IGFBP5 (insulin like growth factor binding protein 5): enables, IBA
- INSR (insulin receptor): enables, IPI with IGF2 PMID:12138094
- IGFBP3 (insulin like growth factor binding protein 3): enables, IBA
